# Lymph Node Tingible Body macrophage - Lymph Node

Organism: Homo sapiens
Source: Enrichr library HuBMAP ASCTplusB augmented 2022
Set type: marker genes of a cell type
Resource: https://hubmapconsortium.github.io/ccf-asct-reporter/

Genes (107):
- MPEG1 (macrophage expressed 1)
- CCL19 (C-C motif chemokine ligand 19)
- CD68 (CD68 molecule)
- MMP2 (matrix metallopeptidase 2)
- PLA2G4A (phospholipase A2 group IVA)
- LILRB4 (leukocyte immunoglobulin like receptor B4)
- AQP9 (aquaporin 9)
- CD300LF (CD300 molecule like family member f)
- CCL2 (C-C motif chemokine ligand 2)
- ANPEP (alanyl aminopeptidase, membrane)
- C3 (complement C3)
- SERPINF1 (serpin family F member 1)
- EDNRB (endothelin receptor type B)
- CD14 (CD14 molecule)
- RAMP2 (receptor activity modifying protein 2)
- CCN4 (cellular communication network factor 4)
- S100A8 (S100 calcium binding protein A8)
- CXCL12 (C-X-C motif chemokine ligand 12)
- COL3A1 (collagen type III alpha 1 chain)
- ALDH1A1 (aldehyde dehydrogenase 1 family member A1)
- TMEM176A (transmembrane protein 176A)
- IGFBP5 (insulin like growth factor binding protein 5)
- PRKG1 (protein kinase cGMP-dependent 1)
- ADAMDEC1 (ADAM like decysin 1)
- TGFBI (transforming growth factor beta induced)
- SIGLEC10 (sialic acid binding Ig like lectin 10)
- CCN2 (cellular communication network factor 2)
- C1S (complement C1s)
- CD34 (CD34 molecule)
- HLA-DRA (major histocompatibility complex, class II, DR alpha)
- IRAK3 (interleukin 1 receptor associated kinase 3)
- FCN1 (ficolin 1)
- VEGFC (vascular endothelial growth factor C)
- NFAM1 (NFAT activating protein with ITAM motif 1)
- SLCO2A1 (solute carrier organic anion transporter family member 2A1)
- C1QC (complement C1q C chain)
- CYYR1 (cysteine and tyrosine rich 1)
- LILRB2 (leukocyte immunoglobulin like receptor B2)
- MS4A7 (membrane spanning 4-domains A7)
- VCAN (versican)
- GNG11 (G protein subunit gamma 11)
- CD163 (CD163 molecule)
- LILRB1 (leukocyte immunoglobulin like receptor B1)
- TMEM176B (transmembrane protein 176B)
- LYVE1 (lymphatic vessel endothelial hyaluronan receptor 1)
- PLAU (plasminogen activator, urokinase)
- FPR1 (formyl peptide receptor 1)
- DLL4 (delta like canonical Notch ligand 4)
- CXCL9 (C-X-C motif chemokine ligand 9)
- ACKR1 (atypical chemokine receptor 1 (Duffy blood group))
- DAB2 (DAB adaptor protein 2)
- SPARC (secreted protein acidic and cysteine rich)
- C1QB (complement C1q B chain)
- CHI3L1 (chitinase 3 like 1)
- FGD2 (FYVE, RhoGEF and PH domain containing 2)
- SOX17 (SRY-box transcription factor 17)
- HCK (HCK proto-oncogene, Src family tyrosine kinase)
- SIGLEC1 (sialic acid binding Ig like lectin 1)
- LDB2 (LIM domain binding 2)
- AQP1 (aquaporin 1 (Colton blood group))
- CCL21 (C-C motif chemokine ligand 21)
- IDO1 (indoleamine 2,3-dioxygenase 1)
- LRRC25 (leucine rich repeat containing 25)
- IGSF6 (immunoglobulin superfamily member 6)
- TLR8 (toll like receptor 8)
- THY1 (Thy-1 cell surface antigen)
- MSR1 (macrophage scavenger receptor 1)
- ISLR (immunoglobulin superfamily containing leucine rich repeat)
- APLNR (apelin receptor)
- KDR (kinase insert domain receptor)
- PDGFC (platelet derived growth factor C)
- SERPING1 (serpin family G member 1)
- MMP9 (matrix metallopeptidase 9)
- MEDAG (mesenteric estrogen dependent adipogenesis)
- IFI30 (IFI30 lysosomal thiol reductase)
- COL4A2 (collagen type IV alpha 2 chain)
- GJA4 (gap junction protein alpha 4)
- TEK (TEK receptor tyrosine kinase)
- ITGAX (integrin subunit alpha X)
- NNMT (nicotinamide N-methyltransferase)
- FBN1 (fibrillin 1)
- C1QA (complement C1q A chain)
- ERG (ETS transcription factor ERG)
- IGFBP7 (insulin like growth factor binding protein 7)
- LUM (lumican)
- OLFML2B (olfactomedin like 2B)
- HGF (hepatocyte growth factor)
- COL1A2 (collagen type I alpha 2 chain)
- NID1 (nidogen 1)
- GPNMB (glycoprotein nmb)
- IL33 (interleukin 33)
- PDGFRB (platelet derived growth factor receptor beta)
- ITGAM (integrin subunit alpha M)
- CXCL2 (C-X-C motif chemokine ligand 2)
- FRZB (frizzled related protein)
- SLCO2B1 (solute carrier organic anion transporter family member 2B1)
- CCL18 (C-C motif chemokine ligand 18)
- TIMP3 (TIMP metallopeptidase inhibitor 3)
- CD36 (CD36 molecule (CD36 blood group))
- RAMP3 (receptor activity modifying protein 3)
- MMP14 (matrix metallopeptidase 14)
- CDH5 (cadherin 5)
- CSF1R (colony stimulating factor 1 receptor)
- SIGLEC7 (sialic acid binding Ig like lectin 7)
- STAB1 (stabilin 1)
- CMKLR1 (chemerin chemokine-like receptor 1)
- CD4 (CD4 molecule)
